Organism: Homo sapiens
Source: GenCC gene-disease validity submissions

Genes (1):
- CD19 (CD19 molecule): definitive (autosomal recessive, ClinGen) PMID:1373518 PMID:6408173; strong (autosomal recessive, Labcorp Genetics (formerly Invitae)) PMID:16672701 PMID:17882224

Disease: immunodeficiency, common variable, 3
Identifier: MONDO:0013283
